endoplasmic reticulum mannose trimming
Arabidopsis thaliana, Gene Ontology annotations

Any protein alpha-1,2-demannosylation that takes place in the endoplasmic reticulum quality control compartment (ERQC).

Identifier: GO:1904380
Synonyms: ER mannose trimming; ER protein alpha-1,2-demannosylation; protein alpha-1,2-demannosylation in endoplasmic reticulum; protein alpha-1,2-demannosylation in endoplasmic reticulum quality control compartment; protein alpha-1,2-demannosylation in ER; protein alpha-1,2-demannosylation in ER quality control compartment
Parent terms: is a protein alpha-1,2-demannosylation
Aspect: biological process
Evidence codes: IEA electronic annotation

Genes annotated directly (2):
- AT1G27520 (Glycosyl hydrolase family 47 protein): involved in, IEA
- AT5G43710 (Glycosyl hydrolase family 47 protein): involved in, IEA
